Gene list: CDC37
Species: Homo sapiens
Database: Harmonizome dataset NURSA Protein-Protein Interactions
Description: cell division cycle 37. The protein encoded by this gene is highly similar to Cdc 37, a cell division cycle control protein of Sacchromyces cerevisiae. This protein is a molecular chaperone with specific function in cell signal transduction. It has been shown to form complex with Hsp90 and a variety of protein kinases including CDK4, CDK6, SRC, RAF-1, MOK, as well as eIF2 alpha kinases. It is thought to play a critical role in directing Hsp90 to its target kinases. [provided by RefSeq, Jul 2008] (NCBI Entrez Gene Database, 11140)
Link: http://www.ncbi.nlm.nih.gov/gene/11140
Set type: interacting protein
Association: protein-protein associations by co-occurrence of proteins in complexes recovered using IP-MS
Measurement: protein complex by immuno-precipitation followed by mass spectrometry

Genes (3):
IKBKG, FKBP5, CDK11B
